Phenotype: increased susceptibility to Togaviridae infection induced morbidity/mortality
Species: Mus musculus
Database: Mouse Genome Informatics, Mammalian Phenotype annotations of single-gene genotypes
Description: increased likelihood that an organism will display the expected moribund state caused by a Togaviridae infection or from components of or toxins produced by a virus from this Family
Identifier: MP:0031042
Synonyms: decreased resistance to Togaviridae infection induced morbidity/mortality; increased sensitivity to Togaviridae infection induced morbidity/mortality
Parent terms: is a increased susceptibility to Togaviridae infection; is a increased susceptibility to Riboviria infection induced morbidity/mortality

Genes whose perturbation gives this phenotype (1):
- Ifnar1 (interferon (alpha and beta) receptor 1): Ifnar1<tm1Pjh>/Ifnar1<tm1Pjh> PMID:7479980
